Organism: Homo sapiens
Source: miEAA, TransmiR Transcription factors precursor

microRNAs (70):
hsa-mir-29c hsa-mir-5194 hsa-mir-155 hsa-mir-29b-2 hsa-mir-4420 hsa-mir-7-3 hsa-mir-6803 hsa-mir-7846 hsa-mir-30d hsa-mir-143 hsa-mir-4744 hsa-mir-30b hsa-mir-3688-2 hsa-mir-6079 hsa-mir-10396a hsa-mir-24-2 hsa-mir-6804 hsa-mir-3145 hsa-mir-4257 hsa-mir-27a hsa-mir-223 hsa-mir-3142 hsa-mir-1200 hsa-mir-6889 hsa-mir-4518
hsa-mir-1976 hsa-mir-3935 hsa-mir-146a hsa-mir-3153 hsa-mir-6802 hsa-mir-6754 hsa-mir-33a hsa-mir-5585 hsa-mir-3666 hsa-mir-12136 hsa-mir-3198-1 hsa-mir-550a-1 hsa-mir-4437 hsa-mir-3151 hsa-mir-4706 hsa-mir-4748 hsa-mir-6847 hsa-mir-1263 hsa-mir-3186 hsa-mir-4485 hsa-mir-5698 hsa-mir-612 hsa-mir-4729 hsa-mir-151a hsa-mir-23a
hsa-mir-145 hsa-mir-6793 hsa-mir-4425 hsa-mir-619 hsa-mir-5010 hsa-mir-5584 hsa-mir-4663 hsa-mir-126 hsa-mir-5193 hsa-mir-6505 hsa-mir-330 hsa-mir-4772 hsa-mir-548c hsa-mir-3648-2 hsa-mir-638 hsa-mir-6784 hsa-mir-4727 hsa-mir-4645 hsa-mir-4422 hsa-mir-7848

microRNA set: NR4A1
